# FOXI1 (forkhead box I1)

Organism: Homo sapiens
Source: ChEA3 tissue library, fibroblast
Content: genes co-expressed with the factor in samples of this tissue

Co-expressed genes (300):
NXF4 MGAT4D C18orf63 CETN1 OC90 RP11-310K10.1 CH507-254M2.4 OR5K3 RP5-937E21.1 RP11-216M21.9 OR4B1 CH17-128G5.1 CTD-3051L14.14 IGLV3-32 RP11-228O6.2 SRIP1 TEX47 SERPINA7 KRTAP10-3 SPATA31E3P IL9RP2 KRT128P FGFR3P5 NOBOX MRGPRG
MROH5 TIFAB PRAMEF25 ELOBP3 RP11-424I3.1 TRIM51HP FAM90A17 TRIM51BP OR10Z1 OR13Z3P KRTAP11-1 SOCS2P2 ZNF877P RP11-497J7.4 FAM90A15 RP11-618M23.1 USP17L22 CPNE6 RP11-375N15.1 OR9K2 OR4A16 FAM8A2P CCER1 TRBV7-5 SPATA31A1
OR51T1 NTF6A SLC25A1P4 OR5J2 SIGLECL1 BPIFB2 NATP KRTAP9-4 RP11-122C5.2 MROH4P TAAR1 VN1R32P PTF1A RP13-213K19.1 VCX3A RP11-49K24.9 OR10J9P CST13P OR10D5P SRMP1 NLRP6 FAM149B1P1 RCBTB2P1 KRTAP21-1 RP11-111A24.2
MS4A1 TBC1D3P1 LRRC53 UGT2B10 RP1-172B20.6 HCG22 TIMD4 AC004899.3 OR4N3P OR2L2 HMGB3P18 IFNL4 PRPS1P1 TCP10L2 DCDC2C TEKT1 AC005758.1 AC068042.1 SLC17A6 CR392000.1 RP11-115P21.1 RP11-379K17.2 RP11-536C10.10 NTF6G RP11-361A21.3
CRYGB TRPC5OS RP11-96A1.4 RP11-206P5.1 OR1E2 GUSBP8 FEM1AP3 GARIN5B GULOP SLC6A19 TBC1D28 DAO ZBED1P1 CBLL2 ACKR5 CH17-38B12.4 OR3A3 TRIM42 RP11-925D8.3 USP17L6P SPATA31E2P XXBAC-BPGBPG24O18.1 ADAM7 RBM22P1 OR2A14
OR5B2 RP11-321E2.2 KCNA6 AC116050.1 CTD-2525I3.8 TREML4 CYP4F23P POM121L2 RAD54L2 IGKV1D-33 KRT8P25 BPIFA2 MARVELD2 LYZL1 MTCO3P39 LRRC34P2 KCNJ1 REXO1L3P CT476828.21 CT476828.5 AC009541.1 WASF1P1 AC118758.1 CD1E DNAI2
FOXN3P1 RP11-261B23.2 FAR2P4 AC090505.5 PGBD4P8 NWD2 AF121897.4 PHB2P1 RBMXL3 C3P1 CDCP2 KRTAP10-4 NBPF21P USP17L11 RP11-274B18.3 RP11-440D17.2 GCGR CEACAM16 AQP12B OR51I1 DSPP TUBB4BP4 RP11-313I2.8 RP3-433G13.1 RP11-429G17.2
ADAM30 RP11-633G11.1 PGAM1P3 ABHD17AP7 DNAAF11P1 CTB-60E11.12 CTHRC1P1 RP11-298E10.1 RPL17P45 MTCO3P5 MRPS17P3 PIGPP2 OR5AN1 PHF2P2 IGLV3-16 RP11-564C4.4 RP13-225O21.5 OR5M13P RP11-146D12.5 RP11-593F5.1 DUX4L19 SDAD1P4 DEFB132 KRTAP27-1 OR5AC1
AC007064.29 CTB-14A14.1 AC136352.2 NEUROD1 DUX4L17 RP1-281H8.3 CTD-2301A4.1 OR10H5 RP13-177J6.4 IGKV2D-14 RPL35AP22 CYP2AC1P RP11-261B23.1 DUXAP11 CDC27P1 PHKG1P2 CYB5AP5 RP11-98H4.4 OR2G2 KNOP1P1 SLCO1B1 TRAV26-2 TRAV8-1 RP11-443B9.1 GLYCAM1
BNIP5 RP11-167P22.5 SOCS5P1 AC063979.1 MTCYBP31 RP11-478B11.2 MOS MTCO1P52 RPSAP35 CTD-2267G17.2 NBPF4 OR5K4 AF213884.1 OR4S2 CHRM1 PDLIM1P3 IFNA7 OR6C70 RP11-560L11.1 OR2T11 OR5AR1 RP3-416J7.1 KIR3DP1 RP11-362I1.2 KLF2P4
RP11-583F24.3 AC103563.7 CT476828.20 OR4A44P RP11-313I2.13 GOLGA8DP RP11-499P1.1 RP11-419C19.1 TAAR9 RP11-32A1.2 RNF133 RP13-346H10.2 FLYWCH1P1 RP11-62L10.1 OR5M11 ISCUP1 LOXHD1 OR2AM1P DRD5 FOXD4L5 MTND4P18 DDX11L5 RP11-719K4.3 SLC9A3P1 MTNR1A
USP17L7 SPATA19 RP11-93H12.3 RP11-314N2.2 PGAM4P2 RPGRIP1 SLC17A2 PRSS38 RP11-524L6.4 OR6N2 AC152010.1 RP13-228J13.9 DUXAP5 AC068279.3 AP1S2P1 RP3-344J20.3 RP11-698E18.1 ABCD1P3 WNT3 CNTNAP4 HSD3BP1 MIOXP1 VN1R36P LACTBL1 RPSAP34
